variant
Homo sapiens, Harmonizome dataset GeneRIF Biological Term Annotations

Set type: biological term
Association: gene-biological term associations from literature-supported statements describing functions of genes
Measurement: association by literature curation

Genes (1953):
AAAS, ABCA1, ABCA4, ABCA5, ABCB1, ABCB4, ABCC1, ABCC10, ABCC11, ABCC2, ABCC5, ABCC8, ABCG1, ABCG2, ABCG5, ABCG8, ABL1, ABO, ACADM, ACADS, ACADSB, ACE, ACHE, ACOT11, ACTB,
ACTG1, ACTG2, ACTN4, ACVR1, ACY1, ADA, ADAM15, ADAM8, ADAMTS13, ADAMTS14, ADAMTS5, ADARB1, ADCY5, ADCY6, ADCYAP1, ADCYAP1R1, ADD1, ADD2, ADH1B, ADH1C, ADIPOQ, ADIPOR1, ADM, ADORA2A, ADRA2A,
ADRA2B, ADRA2C, ADRB1, ADRB2, ADRB3, ADSL, AFF1, AFP, AGER, AGT, AGTR1, AGXT, AHR, AHRR, AHSG, AHSP, AICDA, AIMP2, AIP, AKAP10, AKAP13, AKR1C2, AKR1C3, AKT1, ALAS1,
ALB, ALDH1A2, ALDH1L1, ALDH2, ALDH5A1, ALK, ALOX12, ALOX15, ALOX5, ALOX5AP, ALPL, ALS2, AMACR, AMBRA1, AMD1, AMELY, AMHR2, AMPD1, ANGPTL4, ANK2, ANKHD1, ANKK1, ANLN, ANO1, ANPEP,
ANTXR1, ANXA11, ANXA5, AP3B2, APC, APEX1, APH1B, APLN, APOA1, APOA2, APOA4, APOA5, APOB, APOC3, APOE, APOL1, APOM, APP, AQP5, AR, ARHGAP32, ARHGAP6, ARHGEF11, ARHGEF2, ARL11,
ARL6IP5, ARMS2, ARNT, ARPP19, ARSA, ARSG, ARVCF, AS3MT, ASB9, ASIC1, ASIP, ASPM, ATF4, ATG16L1, ATG5, ATL1, ATM, ATP13A2, ATP1B4, ATP2A1, ATP2A2, ATP2B4, ATP2C1, ATP6V0A1, ATR,
ATXN3, ATXN7, AURKA, AURKB, AVPR1A, AVPR2, AXIN1, AXIN2, AZIN1, B2M, BAD, BAG3, BARD1, BAX, BBS10, BCAR1, BCHE, BCKDHA, BCKDHB, BCL2, BCL2L1, BCL6, BCOR, BDKRB1, BDKRB2,
BDNF, BEST1, BHMT, BIRC5, BLK, BLMH, BLOC1S3, BMI1, BMP2K, BMP7, BOLA3, BRAF, BRCA1, BRCA2, BRD8, BRDT, BRIP1, BRMS1, BSCL2, BSND, BST2, BTBD9, BTNL2, BUB1, C3,
C5, C5AR1, C5AR2, C9orf72, CA1, CA2, CA4, CA9, CAB39L, CACNA1A, CACNA1C, CACNA1D, CACNA1E, CACNA1S, CADPS2, CALHM1, CALR, CAMK4, CANT1, CAPN10, CARD14, CARD8, CASP10, CASP3, CASP8,
CASP9, CASQ2, CASR, CAT, CAV1, CAV2, CAV3, CAVIN3, CBLB, CBLIF, CBS, CBX3, CCDC26, CCDC40, CCKBR, CCL14, CCL2, CCL3L1, CCL4L2, CCL5, CCL8, CCN3, CCN4, CCND1, CCND2,
CCNL1, CCNT1, CCR2, CCR5, CCR6, CD14, CD164L2, CD1D, CD209, CD226, CD24, CD276, CD28, CD36, CD38, CD4, CD40, CD40LG, CD44, CD46, CD5, CD55, CD59, CD63, CD79A,
CD79B, CD83, CD99, CDA, CDC42, CDH1, CDH23, CDK5, CDK5R1, CDK5R2, CDK5RAP2, CDK8, CDKAL1, CDKL5, CDKN1A, CDKN1B, CDKN2A, CDKN2A-AS1, CDKN2B, CDKN2B-AS1, CDT1, CDX2, CEACAM5, CELF2, CENPA,
CENPM, CEP290, CERS1, CETP, CFH, CFI, CFLAR, CFTR, CGB3, CHD1L, CHD5, CHEK2, CHGA, CHGB, CHI3L1, CHIA, CHM, CHMP2B, CHN1, CHODL, CHPF, CHRM2, CHRNA3, CHRNA4, CHRNA5,
CHRNA7, CHRNB4, CHUK, CIITA, CISD2, CISH, CIZ1, CLCN1, CLCN5, CLCNKA, CLCNKB, CLDN2, CLEC16A, CLN3, CLN5, CLN6, CLN9, CLOCK, CLPS, CLPTM1L, CLU, CMKLR2, CNDP1, CNNM2, CNR1,
CNR2, COCH, COL18A1, COL1A1, COL1A2, COL2A1, COL3A1, COL4A1, COL5A1, COL6A2, COL6A4P1, COL7A1, COMT, COX11, CPE, CPT1A, CPT2, CR1, CRACR2A, CREB1, CRHR1, CRHR2, CRP, CRPPA, CRTC3,
CRY1, CRYBB1, CRYBB2, CSF1R, CSF2, CSF3R, CSNK1E, CSNK2A1, CSRP3, CST3, CSTB, CSTF1, CTHRC1, CTLA4, CTNNB1, CTSB, CTSD, CTSE, CTSL, CTSV, CTSW, CUBN, CX3CR1, CXADR, CXCL11,
CXCL12, CXCL8, CXCR3, CXCR4, CYB5A, CYBA, CYBB, CYCS, CYP11A1, CYP11B1, CYP11B2, CYP17A1, CYP19A1, CYP1A1, CYP1A2, CYP1B1, CYP24A1, CYP26B1, CYP2A13, CYP2A6, CYP2B6, CYP2C19, CYP2C8, CYP2C9, CYP2D6,
CYP2E1, CYP2F1, CYP2J2, CYP2R1, CYP2W1, CYP3A4, CYP3A5, CYP4A11, CYP4B1, CYP4F2, CYP7A1, CYSLTR1, DAB2IP, DAD1, DAO, DAOA, DAOA-AS1, DAPK1, DARS2, DAXX, DAZ3, DAZ4, DBH, DBT, DCK,
DCN, DDAH2, DDC, DDIT3, DEFB1, DEFB103B, DEK, DES, DHCR7, DHDDS, DHRS4, DIABLO, DICER1, DIDO1, DIO1, DIO2, DIO3, DISC1, DKC1, DKK1, DLG5, DMBT1, DMC1, DMGDH, DMPK,
DNAAF4, DNAH8, DNAJC13, DNASE1, DNASE1L1, DND1, DNMT3B, DOCK8, DPP10, DPP6, DPYD, DPYSL3, DRD1, DRD2, DRD3, DRD4, DRD5, DSC2, DSG2, DSP, DTNBP1, DUP2Q31.1, DUSP4, DUSP8, DYNC1H1,
DYSF, E2F1, ECE1, EDA2R, EDAR, EDN1, EDNRA, EDNRB, EEA1, EFHC2, EGF, EGFR, EGR1, EHMT2, EIF2AK3, EIF2B4, EIF4G1, ELAC2, ELN, ELOVL4, EML4, EN2, ENGASE, ENO1, ENOX1,
ENOX2, ENPP1, EP300, EP400, EPHX1, EPHX2, ERAP1, ERBB2, ERBB4, ERCC1, ERCC2, ERCC4, ERCC5, ERGIC2, ERLEC1, ESR1, ESR2, ESRRA, ESRRB, ESRRG, ETFA, ETFB, ETFDH, ETS1, ETV1,
ETV5, ETV6, EVC, EVC2, EXO1, F11, F13A1, F2, F2R, F3, F5, F7, F8, F9, FAAH, FABP1, FABP2, FADS1, FADS2, FAIM2, FANCL, FAP, FAS, FASLG, FASN,
FBLN1, FBLN5, FBN1, FBN3, FBXO45, FBXO7, FCER1A, FCER2, FCGR2A, FCGR2B, FCGR3B, FCGRT, FCN2, FCN3, FCRL3, FDFT1, FECH, FEN1, FERMT3, FEV, FFAR1, FFAR4, FGA, FGB, FGD1,
FGF14, FGF2, FGFR2, FGFR4, FGG, FH, FHOD3, FKRP, FLCN, FLG, FLT1, FLT3, FMO1, FMO2, FMO3, FMOD, FMR1, FN1, FOLH1, FOS, FOSB, FOXA2, FOXC2, FOXF1, FOXG1,
FOXL2, FOXO1, FOXP1, FOXP2, FOXP3, FPGS, FREM1, FRMD7, FRZB, FSHR, FTO, FUS, FUT2, FXN, FYN, G6PC2, G6PC3, G6PD, GAA, GABBR1, GABRA1, GABRG2, GAD2, GAK, GALNT1,
GALNT2, GAN, GATA3, GATA4, GBA1, GBP3, GBP5, GC, GCG, GCH1, GCK, GCKR, GCLC, GCM2, GDF15, GDF5, GDF9, GDPD1, GFAP, GFI1, GFPT1, GFPT2, GGCX, GH1, GHR,
GHRH, GHRHR, GHRL, GHSR, GJA5, GJB1, GJB2, GJB3, GJB6, GJC3, GLA, GLB1, GLC1C, GLCCI1, GLG1, GLI1, GLIPR1, GLIS3, GLO1, GLP1R, GLRX5, GLS, GLUL, GLYCTK, GNAL,
GNAQ, GNAS, GNB1, GNB1L, GNB3, GNB5, GOLGA4, GP1BA, GP1BB, GPBAR1, GPC5, GPR132, GPR143, GPR50, GPX1, GPX4, GREM1, GREM2, GRHL2, GRIK4, GRIN1, GRIN2A, GRIN2B, GRIN3A, GRK2,
GRK3, GRK4, GRK5, GRM1, GRM3, GRM5, GRM7, GRN, GSDMB, GSK3B, GSN, GSS, GSTA1, GSTM1, GSTM3, GSTM4, GSTO1, GSTO2, GSTP1, GSTT1, GSTZ1, GSX2, GTF2H4, GYPB, GZMB,
H2AX, H2AZ1, HABP2, HACD1, HAMP, HARS1, HBA1, HBA2, HBB, HBD, HBEGF, HBG2, HBM, HCN2, HCP5, HDAC6, HDGF, HEXB, HFE, HGF, HHEX, HIC1, HIF1A, HIF3A, HLA-A,
HLA-B, HLA-C, HLA-DPA1, HLA-DPB1, HLA-DQA1, HLA-DQB1, HLA-DRA, HLA-DRB1, HLA-E, HLA-G, HM13, HMCN1, HMGA1, HMGA2, HMGCR, HMOX1, HNF1A, HNF4A, HNMT, HNRNPF, HORMAD1, HORMAD2, HOXA1, HOXA9, HOXB13,
HOXB3, HOXD3, HPSE, HRAS, HRC, HRH1, HRNR, HSD11B1, HSD3B1, HSPA1A, HSPA1L, HSPA4, HSPA5, HSPA8, HSPA9, HSPB1, HSPD1, HTR1A, HTR2A, HTR2C, HTR3A, HTR3B, HTR5A, HTRA1, HTRA2,
HULC, HYAL1, HYKK, IAPP, IBD5, ICA1, ICAM1, ICAM4, IDE, IFIH1, IFNAR1, IFNB1, IFNG, IFNL1, IFNL2, IFNL3, IFNLR1, IGF1, IGF1R, IGF2, IGF2BP2, IGF2R, IGFBP1, IGFBP3, IGH,
IGK, IK, IKBKG, IKZF1, IL10, IL10RA, IL12B, IL12RB2, IL13, IL13RA2, IL17A, IL17F, IL17RA, IL17RD, IL18, IL18R1, IL1A, IL1B, IL1RN, IL2, IL22, IL23A, IL23R, IL2RA, IL3,
IL32, IL33, IL36RN, IL4, IL4R, IL5RA, IL6, IL6R, IL7, IL7R, ILF3, INHA, INHBB, INPP4A, INS, INSIG2, INSR, INVS, IPO5, IRAK1, IRAK2, IRF1, IRF3, IRF4, IRF6,
IRF8, IRGM, IRS1, IRS2, ISG15, ISL1, ITGA1, ITGA2, ITGA2B, ITGA3, ITGA5, ITGA6, ITGAM, ITGB1, ITGB2, ITGB3, ITPA, IVNS1ABP, JAK2, JAK3, JMJD1C, KARS1, KAT5, KAT6B, KCNA1,
KCNA5, KCND2, KCNE1, KCNH2, KCNIP4, KCNJ11, KCNJ13, KCNJ18, KCNJ2, KCNJ5, KCNJ8, KCNK17, KCNK18, KCNK2, KCNMA1, KCNMB1, KCNMB4, KCNQ1, KCNQ2, KCNQ3, KCTD11, KERA, KIAA0040, KIAA0319, KIF1B,
KIF5B, KIF6, KIFAP3, KIR2DL2, KIR2DL5A, KIR3DL1, KIR3DS1, KIT, KL, KLB, KLC1, KLF11, KLF4, KLF6, KLHL5, KLK12, KLK2, KLK3, KLK4, KLK5, KLK7, KLK8, KLLN, KLRK1, KMT2A,
KRAS, KRT19, KRT5, KRT74, KRT81, KRT85, KYNU, LAG3, LALBA, LAMA3, LAMA4, LAMB2, LAMB3, LAMC1, LAPTM4B, LCT, LDLR, LDLRAP1, LDOC1, LEF1, LEP, LEPQTL1, LEPR, LGALS1, LGALS3,
LGR4, LGR5, LGSN, LHB, LHCGR, LIFR, LIG4, LIMK2, LIN28B, LINC00663, LINGO1, LINGO2, LIPC, LIPE, LIPG, LMNA, LMNB1, LNPEP, LOC344967, LOXL1, LPA, LPL, LPP, LRCH1, LRP5,
LRP6, LRP8, LRPAP1, LRPPRC, LRRC7, LRRK2, LST1, LTA, LTBP1, LTF, LUC7L3, LY96, LYN, LYZ, MACIR, MACROH2A1, MAD1L1, MAD2L1, MADD, MAF, MAG, MAGED4B, MALT1, MAN1A1, MAN1B1,
MAN1C1, MAOA, MAOB, MAP2K1, MAP2K4, MAP3K20, MAPK1, MAPK3, MAPK8IP1, MAPT, MASP2, MAT1A, MBD5, MBL1P, MBL2, MC1R, MC2R, MC3R, MC4R, MCL1, MCM3, MCM3AP, MCM6, MCM9, MCPH1,
MDC1, MDM2, MDM4, MECP2, MED12, MEF2A, MEF2C, MEFV, MEIS2, MEIS3, MEN1, MET, MGMT, MGP, MIA2, MICA, MICB, MID1, MIF, MIR106B, MIR1207, MIR125A, MIR137, MIR146A, MIR196A2,
MIR200C, MIR21, MIR218-1, MIR221, MIR26A1, MIR26B, MIR30E, MIR3148, MIR33B, MIR34A, MIR367, MIR425, MIR433, MIRLET7A1, MIRLET7B, MIRLET7C, MIRLET7E, MIRLET7F1, MITF, MLH1, MLXIPL, MME, MMP1, MMP13, MMP14,
MMP2, MMP3, MMP7, MMP9, MN1, MNX1, MORC4, MPO, MPP7, MPZ, MRC1, MRPL3, MS4A2, MSH2, MSMB, MSR1, MSRA, MST1, MST1R, MSTN, MSX1, MT-ND1, MT-ND4, MT-ND5, MT-ND6,
MT-TG, MT-TM, MT-TS1, MTDH, MTHFD1, MTHFR, MTMR7, MTNR1B, MTOR, MTR, MTRR, MTTP, MTUS1, MUC1, MUC13, MUC2, MUC4, MUC5B, MUTYH, MYB, MYC, MYD88, MYH11, MYH6, MYH7,
MYO18B, MYO1A, MYO7A, MYOC, MYOCD, MYT1L, NAA10, NAB2, NAIP, NAMPT, NANOG, NASP, NAT1, NAT2, NBN, NCAN, NCBP2, NCF2, NCOA1, NCOA3, NCOA4, NCOR2, NDN, NDRG2, NEDD9,
NEFL, NEFM, NEIL2, NEK2, NEUROD1, NEWENTRY, NF1, NFKB1, NGB, NGF, NGFR, NHEJ1, NHERF1, NHLRC1, NINJ2, NKX2-5, NKX3-1, NLGN3, NLRP3, NLRP6, NLRP7, NME1, NMNAT1, NNMT, NOD1,
NOD2, NODAL, NOS1, NOS1AP, NOS2, NOS3, NOTCH1, NOTCH3, NOX4, NPAS2, NPBWR1, NPC1L1, NPC2, NPHS1, NPHS2, NPL, NPPA, NPPB, NPR1, NPR3, NPSR1, NPY1R, NPY2R, NQO1, NR1I2,
NR1I3, NR3C1, NR3C2, NR4A2, NRAS, NRG1, NRG4, NRGN, NRL, NSMF, NTF4, NTRK1, NTRK3, NTS, NUB1, NUCB2, OBSCN, OCA2, ODF2, OFCC1, OGA, OGG1, OLR1, OPA1, OPN4,
OPRD1, OPRM1, OPTN, OR7D4, ORM1, ORM2, ORMDL3, OSCAR, OSMR, OTOS, OTX2, OXT, OXTR, P2RX4, P2RX7, PAK3, PALB2, PALLD, PARK7, PARL, PARP1, PAX2, PAX3, PAX4, PAX6,
PAX8, PBX1, PBX3, PC, PCDH1, PCDHA1, PCLAF, PCLO, PCNA, PCSK1, PCSK2, PCSK6, PCSK9, PDCD4, PDE2A, PDE4A, PDE4D, PDE7B, PDGFC, PDGFD, PDGFRA, PDLIM4, PDX1, PDXK, PDXP,
PEAR1, PELI1, PEMT, PER3, PEX16, PEX7, PFKFB3, PFN1, PGF, PGR, PHB1, PHB2, PHF8, PHLDA2, PHOX2A, PIDD1, PIF1, PIK3C3, PIK3CB, PIK3CG, PIK3R1, PIN1, PINK1, PIP4K2A, PIP5K1C,
PITX2, PIWIL3, PKD2, PKLR, PKM, PKP2, PKP3, PLA2G2A, PLA2G7, PLAU, PLAUR, PLCE1, PLCG1, PLD3, PLG, PLIN1, PLK1, PLN, PLS3, PML, PMM2, PMP22, PMS2, PNKP, PNPLA3,
PNPO, PODXL, POLB, POLE, POLH, POLL, POLR1G, POMC, PON1, PON2, POP1, POR, PORCN, POSTN, POU2F1, POU2F3, POU5F1, PPARA, PPARG, PPARGC1A, PPM1D, PPM1K, PPP1R12A, PPP1R13L, PPP1R14D,
PPP1R16A, PPP1R1B, PPP2R2B, PPP2R2D, PPP3CB, PPT1, PRDM16, PRDM2, PRDM9, PRDX2, PREPL, PRF1, PRIMPOL, PRKAB1, PRKACB, PRKCA, PRKCD, PRKCH, PRKN, PRLHR, PRLR, PRMT1, PRND, PRNP, PROC,
PROCR, PRODH, PROKR1, PROKR2, PROZ, PRPF8, PRPH2, PRRX1, PRSS1, PRSS2, PRSS3, PRTN3, PSAP, PSCA, PSEN1, PSMA6, PSMB8, PSMB9, PSMC4, PSMG1, PTAFR, PTEN, PTGDR, PTGER3, PTGER4,
PTGFR, PTGIR, PTGR2, PTGS1, PTGS2, PTH, PTH1R, PTP4A3, PTPN11, PTPN13, PTPN2, PTPN22, PTPRC, PTPRD, PTPRS, PUF60, PVT1, PXDN, PYY, QARS, RAB18, RAC1, RAC2, RAD17, RAD51,
RAD51C, RAD51D, RANGRF, RAPGEF4, RARA, RARB, RARG, RBL2, RBM15, RBM5, RBMY1A1, RBP4, RCAN3, RCBTB2, RECQL, REEP1, REL, RELN, RET, RETN, REV3L, RFC1, RGR, RGS2, RGS4,
RGS5, RGS6, RGS7BP, RHCE, RHD, RHOA, RHOB, RIGI, RIPK2, RIPK4, RIT2, RMI1, RMRP, RNASE1, RNASEL, RNF213, RNF6, RPA2, RPL7, RPS6KA1, RTEL1, RTP3, RUNX2, RUNX3, RXFP1,
RXFP2, RXRA, RYR1, RYR2, RYR3, S100B, SAA1, SCARB1, SCG2, SCGB1A1, SCLT1, SCN10A, SCN1A, SCN1B, SCN2A, SCN4A, SCN5A, SCN8A, SCN9A, SCNN1A, SCNN1B, SCNN1D, SDHB, SELE, SELENOF,
SELENOS, SELL, SELP, SELPLG, SEM1, SEMA3B, SEMA7A, SEPTIN12, SEPTIN2, SEPTIN4, SEPTIN7, SEPTIN9, SERPINA1, SERPINA12, SERPINA2, SERPINA3, SERPINA6, SERPINA7, SERPINB3, SERPINB7, SERPINC1, SERPINE1, SERPINE2, SERPINF1, SERPING1,
SEZ6L, SEZ6L2, SFTPA1, SFTPA2, SFTPB, SGCD, SGCE, SGK1, SH2B3, SH3BP1, SHANK3, SHBG, SHMT1, SIAE, SIAH1, SIAH2, SIGMAR1, SIM2, SIRT2, SIX1, SIX6, SKP2, SLC11A1, SLC12A3, SLC12A5,
SLC15A1, SLC15A2, SLC16A10, SLC17A1, SLC19A1, SLC1A1, SLC1A2, SLC1A3, SLC1A6, SLC22A1, SLC22A11, SLC22A12, SLC22A16, SLC22A2, SLC22A4, SLC22A5, SLC22A8, SLC23A1, SLC24A5, SLC25A27, SLC26A4, SLC28A1, SLC28A3, SLC29A1, SLC29A3,
SLC2A1, SLC2A2, SLC2A3, SLC2A4, SLC2A9, SLC30A8, SLC35A2, SLC39A14, SLC3A2, SLC40A1, SLC41A1, SLC44A2, SLC45A2, SLC45A3, SLC47A1, SLC4A4, SLC4A7, SLC5A5, SLC6A2, SLC6A3, SLC6A4, SLC6A8, SLC7A5, SLC7A8, SLC8A1,
SLCO1A2, SLCO1B1, SLCO1B3, SLCO1C1, SLCO3A1, SLCO4A1, SLIT2, SLITRK1, SMAD2, SMAD3, SMAD6, SMAD7, SMARCA1, SMARCA2, SMC1A, SMC3, SMCP, SMG1, SMN2, SMOC2, SMPD1, SMYD3, SNAI1, SNAP25, SNCA,
SOD1, SOD2, SOD3, SORBS1, SORT1, SOST, SOX9, SP1, SP3, SP4, SPAG11B, SPAST, SPG7, SPINK1, SPINK5, SPINT4, SPON1, SPP1, SPRN, SPRR3, SRC, SRD5A1, SRD5A2, SREBF1, SREBF2,
SRF, SS18, SSTR2, ST14, ST6GALNAC2, STAT3, STAT4, STAT5A, STAT5B, STAT6, STK11, STK39, STON2, STRA8, STX3, STXBP4, SUFU, SUGT1, SULT1A1, SULT2A1, SUMF2, SUMO4, SUOX, SV2C, SYK,
SYN2, TACR2, TAF7L, TAFAZZIN, TAP1, TAP2, TARDBP, TAS2R16, TBC1D1, TBC1D32, TBC1D4, TBP, TBX1, TBX2, TBX20, TBX3, TBXA2R, TBXAS1, TCF4, TCF7, TCF7L2, TCN2, TCOF1, TDG, TDRD7,
TENM4, TERC, TERT, TEX14, TF, TFAP2A, TFAP2B, TFF2, TFPI2, TFR2, TFRC, TG, TGFA, TGFB1, TGFB2, TGFBI, TGFBR1, TGFBR2, THADA, THAP1, THBD, THBS1, THBS2, THBS4, TICAM2,
TIMD4, TIMP3, TIMP4, TIRAP, TLL1, TLN2, TLR1, TLR10, TLR2, TLR3, TLR4, TLR5, TLR6, TLR7, TLR8, TLR9, TM6SF2, TMCO1, TMEM43, TMIE, TMPRSS13, TMPRSS15, TMPRSS3, TMPRSS6, TMPRSS9,
TNC, TNF, TNFAIP2, TNFAIP3, TNFRSF10B, TNFRSF10D, TNFRSF11A, TNFRSF11B, TNFRSF1A, TNFRSF1B, TNFRSF6B, TNFRSF8, TNFSF11, TNFSF13B, TNFSF4, TNK2, TNNI3, TNS2, TNXB, TOMM40, TOPBP1, TOR1A, TOR1B, TOX3, TP53,
TP53BP1, TP53I3, TP63, TP73, TPCN2, TPH1, TPH2, TPI1, TPM2, TPMT, TPP1, TPST2, TRAF1, TRAF2, TRAF3IP2, TRAF6, TREM2, TREML2, TRIB1, TRIB3, TRIM25, TRNT1, TRPA1, TRPM2, TRPM3,
TRPM7, TRPM8, TRPV1, TRPV4, TSC2, TSG101, TSHB, TSHR, TSLP, TSPAN18, TSPY1, TTR, TUBA8, TUBB1, TUFM, TWIST1, TXNRD1, TYK2, TYMS, TYR, TYRP1, U2AF2, UBE2V2, UBIAD1, UBQLN1,
UBR2, UCHL1, UCP2, UFD1, UGT1A1, UGT1A7, UGT1A8, UGT2A1, UGT2B10, UGT2B15, UGT2B7, UMOD, UNC13A, UNC5C, UNG, UPB1, UPK2, USF1, USH2A, UST, UXS1, VAMP2, VAMP3, VAMP8, VAPB,
VAV3, VCAM1, VCP, VDR, VEGFA, VEGFC, VHL, VIP, VKORC1, VLDLR, VNN1, VPS35, VRK2, VWF, WAPL, WASHC5, WDR36, WFDC2, WFDC8, WFS1, WNK4, WNT1, WNT10A, WNT10B, WNT3,
WNT5B, WRN, WT1, WTAP, WWOX, XBP1, XIAP, XK, XPA, XPC, XPO5, XRCC1, XRCC3, XRCC4, XRCC6, YAP1, YWHAE, YWHAZ, ZAP70, ZFHX3, ZGPAT, ZHX2, ZNF148, ZNF202, ZNF300,
ZNF408, ZNF804A, ZSWIM6
